Transcription factor: HOXD12 (homeobox D12)
Species: Homo sapiens
Database: ChEA3, GTEx co-expression library
Content: the 300 genes whose expression follows the factor's most closely across GTEx samples

Co-expressed genes (299):
HOXD13, HOXA13, HOXD11, HOXD10, EVX2, MASP1, SAXO6, HAND1, HOXB-AS3, SMIM28, MAB21L2, PLA2G2C, TACR2, ROR2, HOXD9, KIZ, FOXP2, LINC01475, MID1, ISL1, NKX2-3, HOXA11-AS, LINC01798, NT5DC3, GJC1,
HAND2-AS1, PGM5-AS1, LINC01797, NTSR1, NXN, ADAM33, FZD7, EVX1, LRCH2, PTGS1, ACTG2, ATP2B4, TES, FOXF1, BAG2, MRGPRF, PGM5, PLA2G4A, BMP3, GLB1L2, GLI3, RAB23, TMEM200B, TBC1D1, CHRM2,
MYLK, SPOP, CPA6, FENDRR, NKX3-2, ANKFY1, SERTAD4-AS1, PBX1, FBXL22, LIMS2, ILK, RNF150, HAND2, PTBP2, PTGFRN, JAZF1, MEIS1, TEAD3, JCAD, TIPE1, KLHL23, CDKL1, PDZRN3, KCNMA1, DCHS1,
TGFB1I1, STON1, SETBP1, LBR, SOCS2-AS1, RSPO2, PACERR, EMILIN1, NME4, ABL1, SSC5D, RRP8, PDZRN4, LINC01082, SEMA3C, PBX3, PDLIM7, CACNA1C, KANK2, PRSS23, SVIL, MEIS2, SAE1, COL24A1, WFDC1,
CSRP1, SMTN, CDK8, CACNA1H, EML1, CNN1, ARHGEF25, USP3-AS1, DCP1B, BMPR1A, EBF4, LINC01799, PARVA, MYH11, PRICKLE2, SEMA3A, MYL6, HOXA10, METTL24, LINC02135, CAB39L, MRGPRD, GLIS1, THUMPD1, OPTC,
TNRC18, PLEKHO1, MYOCD, TSPAN2, CCDC9B, NPY4R, ARHGAP6, ESR1, C3orf80, PTCHD1, GUCY1A1, FXYD6, SUPT20HL1, LIPI, NRP2, AR, PPP1R12B, SYNM, SYDE2, GOLPH3, SRF, ZEB1, ADGRA2, SCMH1, KCNMB1,
GLP2R, HMCN2, DENND2B, TMTC2, CHD3, MICALL1, CC2D2A, IL17RD, MRGPRF-AS1, HOXA11, TMEM252, PDE9A, PALLD, TAB2, PDE3B, UBXN10, KCNQ4, RASSF3, FGF10-AS1, PNCK, TSHZ3, ZNF219, SLMAP, HDAC4, COL16A1,
COL6A1, BTC, FGF10, CORO1C, RPRM, LINC01778, SHISAL1, PIEZO1, DIP2C, MANBAL, STON1-GTF2A1L, SLC4A7, TMEM35A, TRMT61A, COL5A1, KCTD3, PRDM8, ABCC4, TRIOBP, EPHA3, GTF2A1L, ADAMTS9-AS1, TSHZ1, SETD1B, HEPH,
CALD1, CD27-AS1, LINC01345, CTPS1, UBE2Q2, HOXB3, CHRDL2, LRIG1, PDE5A, LRRC3-DT, PPP1R12A, PRUNE2, PRPH, MYL9, PHOX2B, LAMA5, DIO3OS, NUMA1, OLFML2A, WWTR1, VCL, THAP8, RAP1A, SAP30L, CAMK2G,
NEURL1B, RGS10, GSTM2, DIP2C-AS1, CCDC69, OSBPL5, NFATC4, COL6A2, TTC23, NBL1, VEZF1, PRAC2, DDR2, PTMS, CBFA2T2, ZBTB26, STAC, KCNH2, MBD5, UNC45A, DVL3, ZC4H2, TEAD1, EHBP1L1, DPT,
BCL9, CYP2T1P, DES, DIXDC1, ACTN1, RAI2, SOCS2, MORN5, TRPC4, ANKRD27, GPR21, MATN2, ANTXR2, SPEG, LANCL3, ZNF519, BOC, KLHL42, ZFX, TOX, C10orf143, CRTAP, EVX1-AS, CCL11, RANBP3,
OSR2, SEMA3E, WNT5B, JMY, MSRB3, NSMCE4A, LAYN, TOR1AIP1, TEAD2, ARRDC4, FAM114A1, CCDC102A, SALL3, SRC, AMIGO2, BNC2, FERMT2, MED22, FBLN1, KLHL5, EDNRA, BRD3, CAPZB, AADACL4
